# Bartter disease

Organism: Homo sapiens
Source: Alliance of Genome Resources disease annotations
Evidence codes: IAGP association of genotype and phenotype; IEA electronic annotation

A group of disorders caused by defective salt reabsorption in the ascending LOOP OF HENLE. It is characterized by severe salt-wasting, HYPOKALEMIA; HYPERCALCIURIA; metabolic ALKALOSIS, and hyper-reninemic HYPERALDOSTERONISM without HYPERTENSION. There are several subtypes including ones due to mutations in the renal specific SODIUM-POTASSIUM-CHLORIDE SYMPORTERS.

Associated genes (4):
- BSND (barttin CLCNK type accessory subunit beta): implicated, IAGP PMID:11687798
- CLCNKA (chloride voltage-gated channel Ka): implicated via orthology, IEA based on Clcnkb (Mmu)
- SLC12A1 (solute carrier family 12 member 1): implicated, IAGP PMID:8640224
- CLCNKB (chloride voltage-gated channel Kb): implicated via orthology, IEA based on Clcnkb (Mmu)

Further genes annotated to more specific terms (2):
- MAGED2 (MAGE family member D2)
- KCNJ1 (potassium inwardly rectifying channel subfamily J member 1)

Identifier: DOID:445
Synonyms: aldosteronism with hyperplasia of the adrenal cortex; Bartter's Disease; Bartter's syndrome; Bartters Disease; Bartters syndrome; Bartter syndrome
Parent terms: is a monogenic disease; is a syndrome; is a primary hyperaldosteronism; is a renal tubular transport disease
Child terms with annotated genes: Bartter disease type 1 (1); Bartter disease type 2 (1); Bartter disease type 3 (2); Bartter disease type 4A (1); Bartter disease type 4b (2); Bartter disease type 5 (1)
